Transcription factor: CG4639
Species: Drosophila melanogaster
Database: TFLink, small- and large-scale evidence

Targets (74):
Oseg2 Ilp5 MFS10 CG14762 Dna2 ro Eh CG14304 kn CG13087-RA toc-RF hec LanB2 Axs-RB CG31279 CG6282 beat-Ia tant mew CG13088-RA RtcB Axs RpS3A CG10602 CG11608
CG6592 CG14990 CG5989 Eglp4 toc lace CheB93b G6P CG8861 CheB93b-RA T48 Hml beat-Ia-RA CYLD CG14990-RA RpS10b Jon65Ai solo Rok Reck CG42354 Mur11Da CG9216 Hsp60A alpha-Est1
CG15717 CG11608-RA Ugt316A1 grn RpS19a CG42353 CG13088 CG6465 rogdi disco-r dpr2 CG14762-RA InR Sfxn2 mRpL13 EcR Agpat4 CG3407 CG32194 CG31279-RB CG8366 CG14304-RB vas TfIIS
